Organism: Mus musculus
Source: Gene Ontology annotations
Aspect: biological process
Evidence codes: IMP mutant phenotype

Genes annotated directly (1):
- Rtn4 (reticulon 4): acts upstream of or within, IMP PMID:12718855

GO term: negative regulation of formation of growth cone in injured axon
Any process that stops, prevents or reduces the frequency, rate or extent of formation of growth cone in injured axon.
Identifier: GO:1905943
Synonyms: down regulation of formation of growth cone in injured axon; down-regulation of formation of growth cone in injured axon; downregulation of formation of growth cone in injured axon
Parent terms: is a negative regulation of sprouting of injured axon; is a regulation of formation of growth cone in injured axon
Regulates: negatively regulates formation of growth cone in injured axon
